glycine cleavage complex
Bos taurus, Gene Ontology annotations

A protein complex that catalyzes the reversible oxidation of glycine. In E. coli, it has four components: dihydrolipoamide dehydrogenase, glycine dehydrogenase (decarboxylating), lipoyl-GcvH-protein and aminomethyltransferase, also known as L, P, H, and T.

Identifier: GO:0005960
Synonyms: glycine cleavage system; glycine decarboxylase complex; glycine dehydrogenase (decarboxylating) complex; glycine synthase complex
Parent terms: is a oxidoreductase complex; is a transferase complex
Aspect: cellular component
Evidence codes: IBA biological aspect of ancestor; IEA electronic annotation

Genes annotated directly (2):
- LOC132346346 (glycine cleavage system H protein, mitochondrial-like): part of, IEA
- AMT (aminomethyltransferase): part of, IEA

Genes annotated directly: part of, IEA; IBA (4):
A0A3Q1NNL4, E1BDC8, GCSH, LOC614208
